# regulation of vascular associated smooth muscle contraction (GO:0003056)

Organism: Mus musculus
Source: miEAA, GO Annotations indirect mature

microRNAs (26):
- mmu-miR-10a-5p
- mmu-miR-10b-5p
- mmu-miR-1192
- mmu-miR-1264-3p
- mmu-miR-181a-5p
- mmu-miR-223-3p
- mmu-miR-290a-5p
- mmu-miR-292a-5p
- mmu-miR-3074-5p
- mmu-miR-30e-5p
- mmu-miR-324-3p
- mmu-miR-339-5p
- mmu-miR-377-3p
- mmu-miR-384-3p
- mmu-miR-3967
- mmu-miR-466b-3p
- mmu-miR-466c-3p
- mmu-miR-466p-3p
- mmu-miR-495-3p
- mmu-miR-5121
- mmu-miR-686
- mmu-miR-691
- mmu-miR-694
- mmu-miR-706
- mmu-miR-758-3p
- mmu-miR-875-3p
